# MP_INCREASED_ARGININE_LEVEL

Organism: Mus musculus
Source: MSigDB 2026.2.Mm, Mammalian Phenotype Ontology

increase in the amount of arginine, an alpha-amino acid that is glycine in which the alpha- is substituted by a 3-guanidinopropyl group

Members (6):
Arg1 Arg2 Hnf1a Slc3a1 Slc7a7 Slc7a9

Exact source: MP:0030664
